B cell, Pancreas, Pancreatic Ductal Adenocarcinoma
Mus musculus, CellMarker 2.0

Cell Ontology: CL:0000236
Papers: Cadherin 11 Promotes Immunosuppression and Extracellular Matrix Deposition to Support Growth of Pancreatic Tumors and Resistance to Gemcitabine in Mice. Gastroenterology 2020 (PMID 33307028)
Tissue: Pancreas
Condition: Pancreatic Ductal Adenocarcinoma

Marker genes (27):
- Kit (Kit proto-oncogene receptor tyrosine kinase): experiment (PMID 33307028)
- Cd5 (CD5 antigen): experiment (PMID 33307028)
- H2-DMb2 (histocompatibility 2, class II, locus Mb2): experiment (PMID 33307028)
- Tgfb1 (transforming growth factor, beta 1): experiment (PMID 33307028)
- Ms4a1 (membrane-spanning 4-domains, subfamily A, member 1): experiment (PMID 33307028)
- Cr2 (complement receptor 2): experiment (PMID 33307028)
- H2-Q10 (histocompatibility 2, Q region locus 10): experiment (PMID 33307028)
- Cd19 (CD19 antigen): experiment (PMID 33307028)
- Fcgr4 (Fc receptor, IgG, low affinity IV): experiment (PMID 33307028)
- Cd69 (CD69 antigen): experiment (PMID 33307028)
- Pax5 (paired box 5): experiment (PMID 33307028)
- H2-DMb1 (histocompatibility 2, class II, locus Mb1): experiment (PMID 33307028)
- Stat1 (signal transducer and activator of transcription 1): experiment (PMID 33307028)
- H2-Aa (histocompatibility 2, class II antigen A, alpha): experiment (PMID 33307028)
- Itgam (integrin alpha M): experiment (PMID 33307028)
- Cd83 (CD83 antigen): experiment (PMID 33307028)
- II2ra: experiment (PMID 33307028)
- Spn (sialophorin): experiment (PMID 33307028)
- Cd27 (CD27 antigen): experiment (PMID 33307028)
- H2-Ob (histocompatibility 2, O region beta locus): experiment (PMID 33307028)
- Casp3 (caspase 3): experiment (PMID 33307028)
- H2-Ab1 (histocompatibility 2, class II antigen A, beta 1): experiment (PMID 33307028)
- II21r: experiment (PMID 33307028)
- H2-DMa (histocompatibility 2, class II, locus DMa): experiment (PMID 33307028)
- Cxcr5 (C-X-C motif chemokine receptor 5): experiment (PMID 33307028)
- H2-Eb1 (histocompatibility 2, class II antigen E beta): experiment (PMID 33307028)
- Blk (Blk proto-oncogene, Src family tyrosine kinase): experiment (PMID 33307028)
